Organism: Mus musculus
Source: miEAA, miRTarBase mature

microRNAs (1):
- mmu-miR-5110

microRNA set: Tmem260
